Organism: Homo sapiens
Source: Harmonizome dataset DisGeNET Gene-Disease Associations
Set type: disease
Association: gene-disease associations curated from genetic association studies
Measurement: genetic association by data aggregation from genome-wide association and other genetic association studies

Genes (49):
AGO2, AMH, CASP1, CBLIF, CCR9, COL3A1, CXCL8, CXCR2, DCLRE1C, FN1, GORASP1, HLA-DRB1, HMGB1, IFNG, IL17A, IL1A, IL1B, IL25, IL4, LAMA2, LEPR, MAPK8, MEIS2, MEOX2, MIF,
MMRN1, MUC2, MYDGF, NOX1, NR2E1, PIK3CA, PIK3CB, PIK3CD, PIK3CG, PITX2, PTPN11, RBM45, REG1A, RELA, S100A8, S100A9, SPP1, STAT3, SYT1, TFAP2B, TNF, WNK1, ZC3H12A, ZFPM2

Gene list: Amebic Colitis
Link: https://www.disgenet.org/browser/0/1/0/C0013370
